# congenital secretory sodium diarrhea 8

Organism: Homo sapiens
Source: GenCC gene-disease validity submissions

Genes (1):
- SLC9A3 (solute carrier family 9 member A3): moderate (autosomal recessive, Ambry Genetics); strong (autosomal recessive, Labcorp Genetics (formerly Invitae)) PMID:26358773; strong (autosomal recessive, PanelApp Australia) PMID:26358773 PMID:30633106

Identifier: MONDO:0014808
